# LINC02546

Organism: Homo sapiens
Source: Enrichr library lncHUB lncRNA Co-Expression
Set type: genes whose expression correlates most with the named gene across public RNA-seq samples
Resource: https://amp.pharm.mssm.edu/lnchub/

Genes (100):
- ADAM29 (ADAM metallopeptidase domain 29)
- AICDA (activation induced cytidine deaminase)
- ANP32D (acidic nuclear phosphoprotein 32 family member D)
- BACC1 (BPTF associated chromatin complex component 1)
- BATF (basic leucine zipper ATF-like transcription factor)
- BAX (BCL2 associated X, apoptosis regulator)
- BCL2A1 (BCL2 related protein A1)
- BEST1 (bestrophin 1)
- BFSP2 (beaded filament structural protein 2)
- BLK (BLK proto-oncogene, Src family tyrosine kinase)
- BORCS8-MEF2B (BORCS8-MEF2B readthrough)
- C8orf89 (chromosome 8 open reading frame 89)
- CAMP (cathelicidin antimicrobial peptide)
- CCDC28B (coiled-coil domain containing 28B)
- CD19 (CD19 molecule)
- CD27 (CD27 molecule)
- CD48 (CD48 molecule)
- CD80 (CD80 molecule)
- CD83 (CD83 molecule)
- CENPM (centromere protein M)
- CLEC4E (C-type lectin domain family 4 member E)
- CORO1A (coronin 1A)
- DENND6B (DENN domain containing 6B)
- DNAJC5B (DnaJ heat shock protein family (Hsp40) member C5 beta)
- DNLZ (DNL-type zinc finger)
- DTX1 (deltex E3 ubiquitin ligase 1)
- DUS2 (dihydrouridine synthase 2)
- EBI3 (Epstein-Barr virus induced 3)
- EED (embryonic ectoderm development)
- EMC9 (ER membrane protein complex subunit 9)
- FCRL3 (Fc receptor like 3)
- FTH1 (ferritin heavy chain 1)
- FTL (ferritin light chain)
- GCSAM (germinal center associated signaling and motility)
- GNGT2 (G protein subunit gamma transducin 2)
- GTSF1L (gametocyte specific factor 1 like)
- IL3RA (interleukin 3 receptor subunit alpha)
- ISG20 (interferon stimulated exonuclease gene 20)
- KCNA4 (potassium voltage-gated channel subfamily A member 4)
- KLHL6 (kelch like family member 6)
- LILRB4 (leukocyte immunoglobulin like receptor B4)
- LIMD2 (LIM domain containing 2)
- LIPI (lipase I)
- LTA (lymphotoxin alpha)
- MAP4K1 (mitogen-activated protein kinase kinase kinase kinase 1)
- MEF2B (myocyte enhancer factor 2B)
- MFNG (MFNG O-fucosylpeptide 3-beta-N-acetylglucosaminyltransferase)
- MFSD2B (MFSD2 lysolipid transporter B, sphingolipid)
- MND1 (meiotic nuclear divisions 1)
- MTFP1 (mitochondrial fission process 1)
- MTMR14 (myotubularin related protein 14)
- NCF1 (neutrophil cytosolic factor 1)
- NFKBID (NFKB inhibitor delta)
- NFKBIE (NFKB inhibitor epsilon)
- NPM3 (nucleophosmin/nucleoplasmin 3)
- NUDT1 (nudix hydrolase 1)
- NUDT18 (nudix hydrolase 18)
- OR10H4 (olfactory receptor family 10 subfamily H member 4)
- OR10K1 (olfactory receptor family 10 subfamily K member 1)
- OR4A15 (olfactory receptor family 4 subfamily A member 15)
- OR4C13 (olfactory receptor family 4 subfamily C member 13)
- OR4C3 (olfactory receptor family 4 subfamily C member 3)
- OR51V1 (olfactory receptor family 51 subfamily V member 1)
- PBX4 (PBX homeobox 4)
- PCED1B (PC-esterase domain containing 1B)
- PLA2G2D (phospholipase A2 group IID)
- POLR3K (RNA polymerase III subunit K)
- POU2F2 (POU class 2 homeobox 2)
- PTPRCAP (protein tyrosine phosphatase receptor type C associated protein)
- PTTG1 (PTTG1 regulator of sister chromatid separation, securin)
- PTTG2 (pituitary tumor-transforming 2)
- RAB33A (RAB33A, member RAS oncogene family)
- RCC1 (regulator of chromosome condensation 1)
- RGS13 (regulator of G protein signaling 13)
- RGS21 (regulator of G protein signaling 21)
- RHOH (ras homolog family member H)
- RNASEH2C (ribonuclease H2 subunit C)
- RPA3 (replication protein A3)
- RPS19 (ribosomal protein S19)
- SERPINA9 (serpin family A member 9)
- SH2B2 (SH2B adaptor protein 2)
- SHISA8 (shisa family member 8)
- SHISAL2A (shisa like 2A)
- SHLD1 (shieldin complex subunit 1)
- SIGLEC11 (sialic acid binding Ig like lectin 11)
- SLC25A19 (solute carrier family 25 member 19)
- SLC2A6 (solute carrier family 2 member 6)
- SLX9 (SLX9 ribosome biogenesis factor)
- SP140 (SP140 nuclear body protein)
- ST20 (suppressor of tumorigenicity 20)
- TFEB (transcription factor EB)
- TIPE2 (TNF alpha induced protein 8 like 2)
- TIPIN (TIMELESS interacting protein)
- TNFRSF13C (TNF receptor superfamily member 13C)
- TWF2 (twinfilin actin binding protein 2)
- WAS (WASP actin nucleation promoting factor)
- WDR4 (WDR4 tRNA N7-guanosine methyltransferase non-catalytic subunit)
- ZBTB32 (zinc finger and BTB domain containing 32)
- ZC3H12D (zinc finger CCCH-type containing 12D)
- ZNF581 (zinc finger protein 581)
